# protein C-terminal S-isoprenylcysteine carboxyl O-methyltransferase activity

Organism: Candida tropicalis MYA-3404
Source: Gene Ontology annotations
Aspect: molecular function
Evidence codes: IEA electronic annotation

Catalysis of the reaction: S-adenosyl-L-methionine + protein C-terminal S-farnesyl-L-cysteine = S-adenosyl-L-homocysteine + protein C-terminal S-farnesyl-L-cysteine methyl ester.

Genes annotated directly (2):
- CTRG_02976 (protein-S-isoprenylcysteine carboxyl O-methyltransferase): enables, IEA
- CTRG_02977 (uncharacterized protein): enables, IEA

Identifier: GO:0004671
Synonyms: protein-S-isoprenylcysteine O-methyltransferase activity
Parent terms: is a protein C-terminal carboxyl O-methyltransferase activity; is a S-adenosylmethionine-dependent methyltransferase activity
